# ISONIPECOTIC ACID

Organism: Homo sapiens
Source: Probes & Drugs

Targets (24):
- GABRR2 (gamma-aminobutyric acid type A receptor subunit rho2): antagonist
- GABRA4 (gamma-aminobutyric acid type A receptor subunit alpha4): biochemical pActivity 6.3
- GABRA6 (gamma-aminobutyric acid type A receptor subunit alpha6): biochemical pActivity 6.3
- GABRP (gamma-aminobutyric acid type A receptor subunit pi): biochemical pActivity 6.3
- GRIN1 (glutamate ionotropic receptor NMDA type subunit 1): biochemical pActivity 4.03
- GABRA3 (gamma-aminobutyric acid type A receptor subunit alpha3): biochemical pActivity 6.3
- GABRB3 (gamma-aminobutyric acid type A receptor subunit beta3): biochemical pActivity 6.3
- GABRB1 (gamma-aminobutyric acid type A receptor subunit beta1): biochemical pActivity 6.3
- GABRR3 (gamma-aminobutyric acid type A receptor subunit rho3): antagonist
- NFO: biochemical pActivity 5.0
- GABRR1 (gamma-aminobutyric acid type A receptor subunit rho1): antagonist
- GABRE (gamma-aminobutyric acid type A receptor subunit epsilon): biochemical pActivity 6.3
- TSHR (thyroid stimulating hormone receptor): biochemical pActivity 5.2
- GABRA1 (gamma-aminobutyric acid type A receptor subunit alpha1): biochemical pActivity 6.3
- GABRQ (gamma-aminobutyric acid type A receptor subunit theta): biochemical pActivity 6.3
- GABRG2 (gamma-aminobutyric acid type A receptor subunit gamma2): biochemical pActivity 6.3
- CHRM1 (cholinergic receptor muscarinic 1): biochemical pActivity 7.55
- GABRB2 (gamma-aminobutyric acid type A receptor subunit beta2): biochemical pActivity 6.3
- GABRA2 (gamma-aminobutyric acid type A receptor subunit alpha2): biochemical pActivity 6.3
- GABRG3 (gamma-aminobutyric acid type A receptor subunit gamma3): biochemical pActivity 6.3
- GABRA5 (gamma-aminobutyric acid type A receptor subunit alpha5): biochemical pActivity 6.3
- GABRG1 (gamma-aminobutyric acid type A receptor subunit gamma1): biochemical pActivity 6.3
- PMP22 (peripheral myelin protein 22): biochemical pActivity 4.02
- GABRD (gamma-aminobutyric acid type A receptor subunit delta): biochemical pActivity 6.3
